glomerular mesangial cell development
Bos taurus, Gene Ontology annotations

The process whose specific outcome is the progression of a glomerular mesangial cell in the kidney over time, from its formation to the mature structure.

Identifier: GO:0072144
Parent terms: is a epithelial cell development; is a mesangial cell development; part of glomerular mesangial cell differentiation
Aspect: biological process
Evidence codes: IEA electronic annotation

Genes annotated directly (2):
- ACTA2 (actin alpha 2, smooth muscle): involved in, IEA
- NOTCH1 (notch receptor 1): involved in, IEA
